Set: Gonadotropin excess (HP:0000837)
Species: Homo sapiens
Database: Enrichr library Human Phenotype Ontology
Set type: genes associated with a phenotype
Resource: http://www.human-phenotype-ontology.org/

Genes (9):
AR, CNBP, FMR1, FOXL2, FSHR, HFM1, HSD17B4, LHCGR, STAG3
